# protein monoubiquitination

Organism: Macaca mulatta
Source: Gene Ontology annotations
Aspect: biological process
Evidence codes: IBA biological aspect of ancestor; IEA electronic annotation

Addition of a single ubiquitin group to a protein.

Genes annotated directly (5):
- FANCL (FA complementation group L): involved in, IBA; IEA
- TOPORS (TOP1 binding arginine/serine rich protein, E3 ubiquitin ligase): involved in, IBA; IEA
- TOPORSL (topoisomerase I binding, arginine and serine rich like): involved in, IBA
- TRIM37 (tripartite motif containing 37): involved in, IBA; IEA
- UBE3D (ubiquitin protein ligase E3D): involved in, IEA; IBA

Genes annotated directly: involved in, IEA (33):
RNF152 KBTBD8 KLHL12 UBE2W UBE2D3 HUWE1 MSL2 MGRN1 UBE2E1 NEURL1 OBI1 KLHL22 RNF126 PEX2 UBE2E3 RNF220 UBE2O RBX1 UBE2N TRIM56 TRIM21 UBE2R2 RNF10 UBE2T SCARF2
CUL3 DTL ITCH RAD18 MARCHF7 PRKN TRIM41 UBE2E2

Identifier: GO:0006513
Synonyms: protein monoubiquitinylation; protein monoubiquitylation
Parent terms: is a protein ubiquitination
